GO term: M band
Species: Homo sapiens
Database: Gene Ontology annotations
Description: The midline of aligned thick filaments in a sarcomere; location of specific proteins that link thick filaments. Depending on muscle type the M band consists of different numbers of M lines.
Identifier: GO:0031430
Synonyms: M disc; mesophragma
Parent terms: is a cellular anatomical structure; part of A band
Aspect: cellular component
Evidence codes: IBA biological aspect of ancestor; IDA direct assay; IEA electronic annotation; IMP mutant phenotype; ISS sequence or structural similarity; TAS traceable author statement

Genes annotated directly (13):
- LMOD3 (leiomodin 3): is active in, IBA | located in, IDA (part of myotube) PMID:25250574; IEA
- TRIM63 (tripartite motif containing 63): located in, IMP PMID:22821932; IEA
- OBSL1 (obscurin like cytoskeletal adaptor 1): located in, TAS PMID:17289344
- ANK2 (ankyrin 2): located in, ISS (part of heart); IEA
- KLHL41 (kelch like family member 41): is active in, IBA | located in, ISS; IEA
- SMPX (small muscle protein X-linked): is active in, IBA | located in, IEA
- TTN (titin): is active in, IBA | located in, IDA PMID:11717165; IEA
- MYOM3 (myomesin 3): is active in, IBA | located in, ISS; IEA
- MYOM1 (myomesin 1): is active in, IBA | located in, ISS; IEA
- MYOM2 (myomesin 2): is active in, IBA | located in, IEA
- PPP2R5A (protein phosphatase 2 regulatory subunit B'alpha): located in, IEA; ISS PMID:18782775
- OBSCN (obscurin, cytoskeletal calmodulin and titin-interacting RhoGEF): is active in, IBA | located in, IEA; ISS PMID:11717165; ISS (part of cardiac muscle cell) PMID:18782775
- LMOD2 (leiomodin 2): colocalizes with, IDA PMID:18403713; IDA PMID:20685966; IBA | located in, IEA

Genes annotated directly: located in, IEA (11):
ALDOA, ANK1, CMYA5, CRYAB, ENO1, KCTD6, LRRC39, NBR1, SLMAP, SMTNL1, SPTBN1

Genes annotated directly: is active in, IBA (4):
MYBPC1, MYBPC2, MYBPC3, MYBPH
